Organism: Homo sapiens
Source: Enrichr library Rare Diseases AutoRIF ARCHS4 Predictions
Set type: genes associated with a disease
Resource: https://amp.pharm.mssm.edu/geneshot/

Genes (200):
ABRA, AC013461.1, ACO2, ACTA1, ACTN2, ACTN3, ADPRHL1, ADSS1, AGL, ALDH4A1, ALPK3, AMPD1, ANKRD2, ANKRD23, APOBEC2, ART1, ASB10, ASB2, ASB5, ATP2A1, ATP2A2, BIN1, C10orf71, CA3, CACNA1S,
CACNB1, CACNG1, CALML6, CAND2, CASQ1, CASQ2, CAVIN4, CH17-472G23.4, CKM, CKMT2, CLIC5, CMYA5, COQ8A, CORO6, COX6A2, CRAT, CSRP3, DCAF6, DES, DHRS7C, DUSP13B, DUSP29, DUSP3, EHBP1L1, ENO3,
FBP2, FBXO40, FHL1, FHL3, FITM1, FXYD1, FYCO1, GAMT, GPD1L, GYS1, HHATL, HJV, HRC, HSPB2-C11orf52, HSPB6, HSPB7, HSPB8, ITGA7, JPH1, JPH2, KCNJ12, KIF13A, KIF1C, KLHL31, KLHL38,
KLHL40, KLHL41, LDB3, LDHD, LMOD2, LRRC14B, LRRC2, LRRC20, LRRC39, MAP4, MB, MFN2, MYADML2, MYBPC1, MYBPC2, MYF6, MYH1, MYH2, MYH7, MYL1, MYL11, MYL3, MYLK2, MYO18A, MYO18B,
MYOM1, MYOM2, MYOM3, MYOT, MYOZ1, MYOZ2, MYOZ3, MYPN, NEB, NFE2L1, NMRK2, NRAP, NT5C1A, OBSCN, OGDH, OPTN, PACSIN3, PADI2, PDE4DIP, PDLIM3, PEBP4, PERM1, PFKFB1, PFKM, PGAM2,
PGM1, PHKA1, PLPP7, PPDPFL, PPP1R12B, PPP1R3A, PPP1R3C, PRKACA, PRKAG3, PROB1, PTP4A3, PYGM, RBM24, RP11-766F14.2, RP5-966M1.6, RPL3L, RPL7P3, RTN2, RYR1, S100A1, SCN1B, SCN4A, SEMA6C, SGCA, SGCG,
SH3BGR, SHISA4, SLC25A4, SLC41A1, SLN, SMCO1, SMPX, SMTNL1, SMTNL2, SMYD1, SNTA1, SPEG, SRL, SRPK3, STAC3, STBD1, STYXL2, SVIL, SYNM, SYNPO, SYNPO2L, SYPL2, TACC2, TCAP, TCEA3,
TMEM38A, TMEM52, TMOD4, TNNC1, TNNC2, TNNI1, TNNI2, TNNT1, TNNT3, TPM2, TRDN, TRIM54, TRIM63, TTN, TXLNB, UCP3, UNC45B, USP13, VGLL2, WI2-1896O14.1, XIRP1, XIRP2, YBX3, YIPF7, ZBTB47

Gene set: Paramyotonia congenita
